# GO0043623 cellular protein complex assembly

Organism: Mus musculus
Source: miEAA, miRWalk GO mature

microRNAs (11):
mmu-miR-149-5p mmu-miR-181a-5p mmu-miR-19b-3p mmu-miR-30e-5p mmu-miR-324-3p mmu-miR-340-5p mmu-miR-34c-5p mmu-miR-362-5p mmu-miR-425-5p mmu-miR-7b-5p mmu-miR-9-5p
